# abnormal bone ossification

Organism: Mus musculus
Source: Mouse Genome Informatics, Mammalian Phenotype annotations of single-gene genotypes
Further genes annotated only to more specific terms: 316

any anomaly in the formation of bone or of a bony substance, or the conversion of fibrous tissue or of cartilage into bone or a bony substance

Genes whose perturbation gives this phenotype (88):
- Psen1 (presenilin 1): Psen1<tm1Shn>/Psen1<tm1Shn> PMID:9160754
- Rspo2 (R-spondin 2): Rspo2<tm1Nuv>/Rspo2<tm1Nuv> PMID:17904116
- Nkx3-2 (NK3 homeobox 2): Nkx3-2<tm1.1Tlu>/Nkx3-2<tm1.1Tlu> PMID:10572046; Nkx3-2<tm1Tlu>/Nkx3-2<tm1Tlu> PMID:10572046
- Klf10 (Kruppel-like transcription factor 10): Klf10<tm1Sub>/Klf10<tm1Sub> PMID:15657444
- Bgn (biglycan): Bgn<tm1Mfy>/Y PMID:11978731
- Hspg2 (perlecan (heparan sulfate proteoglycan 2)): Hspg2<tm1Nid>/Hspg2<tm1Nid> PMID:10545953; Hspg2<tm1Rdgr>/Hspg2<tm1Rdgr> PMID:17213231
- Cdkn1c (cyclin dependent kinase inhibitor 1C): Cdkn1c<tm1Bbd>/Cdkn1c<tm1Bbd> PMID:9136926
- Foxc1 (forkhead box C1): Foxc1<tm1Blh>/Foxc1<tm1Blh> PMID:9635428
- Tyrobp (TYRO protein tyrosine kinase binding protein): Tyrobp<tm1.1Viv>/Tyrobp<tm1.1Viv> PMID:15632019
- Clcn7 (chloride channel, voltage-sensitive 7): Clcn7<tm1Tjj>/Clcn7<tm1Tjj> PMID:11207362; Clcn7<tm2Tjj>/Clcn7<tm2Tjj> PMID:11207362
- Vdr (vitamin D (1,25-dihydroxyvitamin D3) receptor): Vdr<tm1Ska>/Vdr<tm1Ska> PMID:9241280; Vdr<tm2.1Ska>/Vdr<tm2.1Ska> PMID:23389957
- Ext2 (exostosin glycosyltransferase 2): Ext2<tm1Werb>/Ext2<+> PMID:16236767
- Gcm2 (glial cells missing homolog 2): Gcm2<tm1Kry>/Gcm2<tm1Kry> PMID:10910362
- Prkg2 (protein kinase, cGMP-dependent, type II): Prkg2<tm1Pfe>/Prkg2<tm1Pfe> PMID:8953039
- Twist1 (twist basic helix-loop-helix transcription factor 1): Twist1<Ska10>/Twist1<Ska10> PMID:15030764
- Ifitm5 (interferon induced transmembrane protein 5): Ifitm5<em1Pmof>/Ifitm5<+> PMID:29174564
- Esr2 (estrogen receptor 2 (beta)): Esr2<tm1Mma>/Esr2<tm1Mma> PMID:17535856
- Sost (sclerostin): Sost<tm1Paz>/Sost<tm1Paz> PMID:18269310; Sost<tm1(KOMP)Vlcg>/Sost<tm1(KOMP)Vlcg> PMID:22886088; Sost<tm1Dgen>/Sost<tm1Dgen> PMID:19594304
- Terc (telomerase RNA component): Terc<tm1Rdp>/Terc<tm1Rdp> PMID:24626990
- Scube3 (signal peptide, CUB domain, EGF-like 3): Scube3<m1Mhda>/Scube3<m1Mhda> PMID:27815347
- Flnb (filamin, beta): Flnb<Gt(XD076)Byg>/Flnb<Gt(XD076)Byg> PMID:17606870
- Casp3 (caspase 3): Casp3<tm1Flv>/Casp3<tm1Flv> PMID:15599395; Casp3<tm1Flv>/Casp3<+> PMID:15599395
- Dll3 (delta like canonical Notch ligand 3): Dll3<oma>/Dll3<oma> PMID:15153675
- Sfrp4 (secreted frizzled-related protein 4): Sfrp4<tm1.1Lex>/Sfrp4<tm1.1Lex> PMID:27355534; Sfrp4<tm1.1Blan>/Sfrp4<tm1.1Blan> PMID:27355534
- Fgfr2 (fibroblast growth factor receptor 2): Fgfr2<tm4Lni>/Fgfr2<tm4Lni> PMID:15316116
- Prkcd (protein kinase C, delta): Prkcd<tm1Kin>/Prkcd<tm1Kin> PMID:17199045
- Pgap4 (post-GPI attachment to proteins GalNAc transferase 4): Pgap4<em1Osbir>/Pgap4<em1Osbir> PMID:35151686
- Scube2 (signal peptide, CUB domain, EGF-like 2): Scube2<tm1.1Rbya>/Scube2<tm1.1Rbya> PMID:25639508
- Wnt3a (WNT family member 3A): Wnt3a<vt>/Wnt3a<vt> PMID:8595882
- Gt(ROSA)26Sor (gene trap ROSA 26, Philippe Soriano): Gt(ROSA)26Sor<tm1(Eif1a-tTA,tetO-mCherry/HTR4*D100A)Conk>/Gt(ROSA)26Sor<+> PMID:21375737
- Cnmd (chondromodulin): Cnmd<tm1Ska>/Cnmd<tm1Ska> PMID:12509461
- Trps1 (transcriptional repressor GATA binding 1): Trps1<tm1Ymur>/Trps1<tm1Ymur> PMID:17997399
- Sbno2 (strawberry notch 2): Sbno2<tm1.1Aki>/Sbno2<tm1.1Aki> PMID:23980096
- Sqstm1 (sequestosome 1): Sqstm1<tm1.1Sral>/Sqstm1<tm1.1Sral> PMID:21515589
- Dnm3os (dynamin 3, opposite strand): Dnm3os<tm1Tkk>/Dnm3os<tm1Tkk> PMID:18985749
- Ccn2 (cellular communication network factor 2): Ccn2<tm1Mga>/Ccn2<tm1Mga> PMID:19131512
- Sh3bp2 (SH3-domain binding protein 2): Sh3bp2<tm1Bjro>/Sh3bp2<tm1Bjro> PMID:17218256; Sh3bp2<tm1Bjro>/Sh3bp2<+> PMID:17218256
- Bmp5 (bone morphogenetic protein 5): Bmp5<se>/Bmp5<se> PMID:13563786
- T (brachyury, T-box transcription factor T): T<c>/T<+> PMID:5906493
- Pthlh (parathyroid hormone-like peptide): Pthlh<tm1Hmk>/Pthlh<+> PMID:16138191
- Ghr (growth hormone receptor): Ghr<tm1Jjk>/Ghr<tm1Jjk> PMID:10631109
- Rps6ka3 (ribosomal protein S6 kinase A3): Rps6ka3<tm1.1Kry>/Rps6ka3<tm1.1Kry> PMID:15109498; Rps6ka3<tm1.1Kry>/Rps6ka3<+> PMID:15109498; Rps6ka3<tm1.1Kry>/Y PMID:15109498
- Tacc3 (transforming, acidic coiled-coil containing protein 3): Tacc3<tm1Tno>/Tacc3<tm1Tno> PMID:17359303
- Nabp2 (nucleic acid binding protein 2): Nabp2<tm1.2Kkha>/Nabp2<tm1.2Kkha> PMID:23408915
- Fig4 (FIG4 phosphoinositide 5-phosphatase): Fig4<plt1>/Fig4<plt1> PMID:23623387
- Papss2 (3'-phosphoadenosine 5'-phosphosulfate synthase 2): Papss2<bm>/Papss2<bm> PMID:858816
- Wwtr1 (WW domain containing transcription regulator 1): Wwtr1<tm1Whun>/Wwtr1<tm1Whun> PMID:17251353
- Tcirg1 (T cell, immune regulator 1, ATPase, H+ transporting, lysosomal V0 protein A3): Tcirg1<oc>/Tcirg1<oc>
- Ednrb (endothelin receptor type B): Ednrb<s-36Pub>/Ednrb<s-36Pub> PMID:17693063
- Cyp24a1 (cytochrome P450, family 24, subfamily a, polypeptide 1): Cyp24a1<tm1Star>/Cyp24a1<tm1Star> PMID:10423037
- Lrp5 (low density lipoprotein receptor-related protein 5): Lrp5<tm1Kry>/Lrp5<tm1Kry> PMID:11956231; Lrp5<tm1Kry>/Lrp5<+> PMID:11956231
- Pgr (progesterone receptor): Pgr<tm1Bwo>/Pgr<tm1Bwo> PMID:18276762
- Msx2 (msh homeobox 2): Msx2<tm1Rilm>/Msx2<tm1Rilm> PMID:10742104
- Cthrc1 (collagen triple helix repeat containing 1): Cthrc1<tm1Haak>/Cthrc1<tm1Haak> PMID:18779865
- Dlx5 (distal-less homeobox 5): Dlx5<tm1Levi>/Dlx5<tm1Levi> PMID:10433909
- Itgb1bp1 (integrin beta 1 binding protein 1): Itgb1bp1<tm1Ref>/Itgb1bp1<tm1Ref> PMID:17567669
- Atf4 (activating transcription factor 4): Atf4<tm1Tow>/Atf4<tm1Tow> PMID:15109498
- Satb2 (special AT-rich sequence binding protein 2): Satb2<tm1Rug>/Satb2<tm1Rug> PMID:16751105
- Igf2r (insulin-like growth factor 2 receptor): Igf2r<tm1Wag>/Igf2r<+> PMID:7984240; Igf2r<tm1Wag>/Igf2r<tm1Wag> PMID:7984240
- Postn (periostin, osteoblast specific factor): Postn<tm1Sjc>/Postn<tm1Sjc> PMID:23505553
- Prlr (prolactin receptor): Prlr<tm1Cnp>/Prlr<tm1Cnp> PMID:9886812
- Cep57 (centrosomal protein 57): Cep57<em1Jvd>/Cep57<em1Jvd> PMID:30035751
- Tob1 (transducer of ErbB-2.1): Tob1<tm1Tya>/Tob1<tm1Tya> PMID:11163184
- fh (fetal hematoma): fh/fh PMID:405279
- Ccn3 (cellular communication network factor 3): Ccn3<tm1Cabo>/Ccn3<+> PMID:18289368; Ccn3<tm1Cabo>/Ccn3<tm1Cabo> PMID:18289368; Ccn3<tm1.1Ecan>/Ccn3<tm1.1Ecan> PMID:19934377
- Csf1r (colony stimulating factor 1 receptor): Csf1r<tm1Ers>/Csf1r<tm1Ers> PMID:15312244
- Smpd3 (sphingomyelin phosphodiesterase 3, neutral): Smpd3<fro>/Smpd3<fro> PMID:8456819
- Ppard (peroxisome proliferator activator receptor delta): Ppard<tm1Dsvg>/Ppard<tm1Dsvg> PMID:25279796
- Col2a1 (collagen, type II, alpha 1): Col2a1<Lpk>/Col2a1<+> PMID:22028304
- Memo1 (mediator of cell motility 1): Memo1<m1Will>/Memo1<m1Will> PMID:26746790
- Kl (klotho): Kl<kl>/Kl<kl> PMID:9363890
- Pparg (peroxisome proliferator activated receptor gamma): Pparg<tm1Tka>/Pparg<+> PMID:15067317
- Tgfb1 (transforming growth factor, beta 1): Tgfb1<tm1(Tgfb3)Kul>/Tgfb1<tm1(Tgfb3)Kul> PMID:24056369
- Suco (SUN domain containing ossification factor): Suco<Gt(KST050)Byg>/Suco<Gt(KST050)Byg> PMID:20440000
- Foxc2 (forkhead box C2): Foxc2<tm1Miu>/Foxc2<tm1Miu> PMID:9409679
- Siglec15 (sialic acid binding Ig-like lectin 15): Siglec15<tm1Yohi>/Siglec15<tm1Yohi> PMID:23238125
- Hdac4 (histone deacetylase 4): Hdac4<tm1Eno>/Hdac4<tm1Eno> PMID:15537544
- Mmp14 (matrix metallopeptidase 14 (membrane-inserted)): Mmp14<tm1Hbh>/Mmp14<tm1Hbh> PMID:10520996; Mmp14<tm1Ktry>/Mmp14<tm1Ktry> PMID:10737763
- Ihh (Indian hedgehog): Ihh<tm1Amc>/Ihh<tm1Amc> PMID:10465785
- Fgfr3 (fibroblast growth factor receptor 3): Fgfr3<tm4.1Cxd>/Fgfr3<+> PMID:10861287; Fgfr3<tm3.1Cxd>/Fgfr3<tm3.1Cxd> PMID:10587515; Fgfr3<tm1.1(FGFR3*)Ytc>/Fgfr3<tm1.1(FGFR3*)Ytc> PMID:28230213; 1 more
- Fzd9 (frizzled class receptor 9): Fzd9<tm1Uta>/Fzd9<+> PMID:21402791
- Sostdc1 (sclerostin domain containing 1): Sostdc1<tm1Snd>/Sostdc1<tm1Snd> PMID:24789067
- Ebf1 (early B cell factor 1): Ebf1<tm1Rug>/Ebf1<tm1Rug> PMID:19130908
- Runx2 (runt related transcription factor 2): Runx2<tm1Kish>/Runx2<tm1Kish> PMID:10593408; Runx2<tm1Ldq>/Runx2<tm1Ldq> PMID:15007057; Runx2<tm1Mjo>/Runx2<tm1Mjo> PMID:9182764; 2 more
- Rps7 (ribosomal protein S7): Rps7<Zma>/Rps7<+> PMID:23382688
- Plagl1 (pleiomorphic adenoma gene-like 1): Plagl1<tm1Jour>/Plagl1<+> PMID:17084362
- Sox11 (SRY (sex determining region Y)-box 11): Sox11<tm1Weg>/Sox11<tm1Weg> PMID:15254231
- Hoxd13 (homeobox D13): Hoxd13<spdh>/Hoxd13<spdh> PMID:9580668; Hoxd13<Dyc>/Hoxd13<Dyc> PMID:19546318

Identifier: MP:0008271
Synonyms: abnormal bone biosynthesis; abnormal bone formation; abnormal osteogenesis; osteogenesis abnormalities
Parent terms: is a abnormal skeleton physiology
Child terms with annotated genes: delayed bone ossification (129); abnormal bone mineralization (176); premature bone ossification (26); abnormal endochondral bone ossification (113); abnormal intramembranous bone ossification (63); failure of bone ossification (15); abnormal ossification involved in bone remodeling (1); abnormal ossification involved in bone maturation (3); increased bone ossification (33); decreased bone ossification (38)
